moderateintensity
Homo sapiens, Harmonizome dataset GeneRIF Biological Term Annotations

Set type: biological term
Association: gene-biological term associations from literature-supported statements describing functions of genes
Measurement: association by literature curation

Genes (7):
- PNPLA2 (patatin like domain 2, triacylglycerol lipase)
- INS (insulin)
- VEGFA (vascular endothelial growth factor A)
- PDHA1 (pyruvate dehydrogenase E1 subunit alpha 1)
- GCG (glucagon)
- IL6 (interleukin 6)
- TBC1D4 (TBC1 domain family member 4)
